abnormal nucleus
Schizosaccharomyces pombe, PomBase single-locus phenotype annotations

A physical cellular phenotype in which the amount, distribution, or morphology of all or part of the nucleus is abnormal.

Identifier: FYPO:0002403
Synonyms: abnormal nucleus physical object quality
Parent terms: is a abnormal subcellular component
Child terms with annotated genes: increased nuclear protein level during vegetative growth (15); increased nuclear RNA level during vegetative growth (20); abnormal nuclear morphology (147); poly(A)+ RNA-containing focus present in nucleus (3); abnormal dense body present in nucleus during G0 (1); decreased DNA volume (1)

Genes whose perturbation gives this phenotype (1):
- nda3 (beta-1 tubulin): nda3-KM311 (amino_acid_mutation, Not assayed or wild type, microscopy) PMID:10418128

Further genes annotated to more specific terms (176):
ade10, ade4, ade5, ade6, ade7, ade8, akr1, alm1, alp4, alp6, alp7, ams2, apq12, ase1, ask1, atg1, atg14, atg6, atg7, aut12, bir1, bqt1, bqt2, bqt4, brr6,
bsd1, byr4, cbf11, cdc13, cdc18, cdc25, cdc31, cdc6, cdt1, cdt2, cnp1, crm1, csn1, cut1, cut11, cut12, cut14, cut2, cut3, cut6, cut7, dbs2, ddb1, dfp1, dhp1,
dpb2, drc1, dre4, dss1, edc1, elf1, fas2, fin1, fkh2, gle1, hba1, hrp1, hsk1, hst4, ima1, kap113, klp6, kms1, kms2, lem2, les1, man1, mcb1, mcl1, mep33,
meu10, meu14, mhf1, mis12, mis14, mis15, mis16, mis17, mis18, mis19, mis6, mog1, msd1, mto1, nda2, ndc80, ned1, nem1, nem2, nnf1, nse1, nse2, nse3, nuc1, nup189,
nup211, nup85, nup97, orc1, orc4, pab2, pap1, pch1, pds5, pik3, pim1, pka1, pkl1, plb1, plo1, pmm1, pol1, ppb1, ppc89, ppr10, ppr3, ppr4, ppr6, prp1, prp16,
prp2, psf2, ptp4, ptr1, rad3, rad4, rad51, rad54, rad55, rae1, rap1, rbm10, rdh54, rec8, rfc1, rgf1, rik1, rmn1, rna14, rpa2, rpn12, rrp6, rsm1, rst2, rtn1,
rum1, sar1, sbp1, sec31, sey1, skb15, skp1, sla1, smc5, spc24, spg1, spo14, spp1, sty1, taz1, tgs1, tht1, top3, trx1, trz2, tts1, uap56, uba1, vps4, wee1,
wis1
